SCC4 (cohesin-loading factor complex subunit SCC4)
Saccharomyces cerevisiae, TFLink, small- and large-scale evidence

Targets (162):
AAC3, AGE1, AGP1, ANP1, API2, AQR1, ASN1, AST2, ATG27, BBP1, BUD20, BUR6, CAM1, CHS7, CIT3, CLN2, COR1, CTK2, CTR2, CYR1, DDR2, DIG1, DIP5, ECM12, ECM13,
ECM33, EFB1, ENV9, FMP25, FRE8, FYV12, GAL1, GAL10, GPC1, HAA1, HMS2, HYP2, IDH1, IMD2, IRC13, KCC4, KTI11, LCB3, MDH2, MET17, MLP2, MNL1, MOT3, MRP4, MTC7,
MUD1, NAT3, NCE103, NOC4, OCA5, OSH7, PCL1, PUB1, PUT1, RAS2, REC8, RIA1, RIM8, ROX3, RPL12A, RPL12B, RPL13A, RPL13B, RPL14A, RPL16A, RPL16B, RPL17A, RPL17B, RPL19A, RPL19B,
RPL20A, RPL20B, RPL21A, RPL23B, RPL24A, RPL24B, RPL25, RPL27A, RPL27B, RPL2A, RPL2B, RPL30, RPL31A, RPL31B, RPL32, RPL33A, RPL33B, RPL34A, RPL34B, RPL35A, RPL36B, RPL37A, RPL39, RPL40A, RPL42A,
RPL42B, RPL6A, RPL6B, RPS0A, RPS0B, RPS10A, RPS11A, RPS11B, RPS16A, RPS16B, RPS17A, RPS18A, RPS18B, RPS19B, RPS21B, RPS22A, RPS23A, RPS23B, RPS24A, RPS24B, RPS26A, RPS27B, RPS30B, RPS4A, RPS4B,
RPS5, RPS6A, RPS7B, RPS8A, RPS8B, RSF2, RTA1, RXT3, SBP1, SER1, SLM4, SLS1, SLX8, SNA2, SOP4, SRL1, SSA1, STE20, TAL1, TDA3, TEF1, TKL2, TOS4, TRM13, TY1A-A,
TY1A-ML1, TY1A-MR1, TY1B-ML1, TY1B-MR1, UGO1, UTP22, UTP6, VMA6, WSC4, YGK3, YML6, YRF1-6
